Set: respiratory system disease
Species: Homo sapiens
Database: Harmonizome dataset DISEASES Text-mining Gene-Disease Association Evidence Scores
Description: A disease of anatomical entity that located_in the respiratory system which extends from the nasal sinuses to the diaphragm. (Human Disease Ontology, DOID_1579)
Set type: disease
Association: gene-disease associations from automated text-mining of biomedical literature
Measurement: association by text-mining

Genes (1648):
RNASE3, CD4, TNF, ALB, MS4A2, IL5, CRP, CXCL8, ELANE, CD79A, IL4, IL1B, TGFB1, CSF2, MPO, IL13, PDE4A, ICAM1, SFTPC, ADRB2, SFTPB, SFTPD, FLNC, STAT6, TAC1,
TSLP, ADAM33, CFTR, MUC5B, IL6, EPX, CCL11, ACE, MMP9, FN1, CCR3, TLR4, SCGB1A1, MUC1, NR3C1, KNG1, CCL2, C5AR1, HRH1, ALOX5, SERPINA1, SOD2, PTGDS, PCLAF, ATP12A,
ATP4A, GATA3, CXCL10, TLR2, MMP12, NPS, CCL3, CCL17, ITGAM, FOXP3, IL10, LTC4S, TIMP1, PTGDR2, POMC, CCL13, ABCA3, CYSLTR2, IL4R, ORMDL3, CAT, VCAM1, CYSLTR1, FLCN, RNASE2,
NEUROD1, TBX21, TSPO, LYZ, CXCR2, PROS2P, IL2, EDN1, MMP2, TACR2, F2, CCL5, CCL22, CLCA1, PLA2G1B, IL1A, CHIA, TSC2, TF, CXCL1, CD86, IL2RA, IL17A, IL9, GPX1,
PI3, PTGS2, HDAC2, GPX4, HLA-C, JUN, GPX5, FTH1, FTL, CCR5, F3, CCL24, CCN2, MYD88, TLR9, SELL, SMAD2, LTF, CMA1, CD68, TREM1, SLPI, IL33R, HBA2, NPSR1,
AQP5, HMOX1, INS, ADA, PRTN3, CXCR3, TLR3, FLG, DECR1, VIP, MMP1, EGFR, GSTM1, MTOR, TNFRSF1B, TACR1, PLG, HTRA3, ALPL, SFTPA1, NOS2, ALPG, SELE, ALPP, ITGA4,
PHF11, NPPA, CD19, GSTP1, CXCL5, SERPINE1, NFKBIA, PDC, FCER2, PER1, LTB4R, SERPINC1, LEP, CD69, PFN4, NELFCD, GSTA1, CD34, TEF, SMAD3, GSTA2, CD80, IL1RN, GSTA3, CTSG,
HMGB1, GSTA4, HRH4, F2RL1, CCR2, CXCL9, TNFRSF1A, CALCA, CCL26, CASP3, CLNK, PFN2, CXCR1, PTGDR, FCER1A, PFN1, NGF, PIK3C2A, IL33, DPP10, TRPV1, MYLK, TBXA2R, FGF7, PTAFR,
CTLA4, CD40LG, FAM13A, PPCS, GSDMB, VEGFA, GSTT4, GSTT1, AGER, CD40, DHPS, STAT3, RENBP, EPHX1, SELP, IL18, SERPINH1, SFTPA2, MMP8, CARD17P, CCL18, EDNRA, PPARG, ITGAL, DNASE1,
PDCL, HP, HPR, TLR7, TNC, STAT1, AKT1, NOS3, PDZD11, TTN, GOT2, RETNLB, CD276, HPS1, THBD, FASLG, SYK, CCL7, CCR8, MAPK14, PER2, TLR5, GOT1, DNAH8, CCL20,
PGF, MED28, LTA, AVP, IL16, SUMF2, PLA2G10, IL18R1, PTGS1, CRLF2, CXCL2, IGF1, BCHE, HRH2, CYCS, SLC5A8, MLX, CP, HSF4, MMP7, LARS1, TIMP2, IFNG, SOD3, ANXA5,
SMAD7, GRP, MME, ADCY2, ADAM8, CAMP, SLC5A5, IFNA1, SMUG1, PDE4D, GUSB, MIF, SLC34A2, CXCL11, FGF2, CABIN1, PTPRN2, MRC1, CCL4, PRRC2A, MGAM, SCGB3A2, PLAT, NKX2-1, PLA2G2A,
TPT1, CD44, MAPK8, NOD1, CHI3L1, CDH1, LY96, CAV1, BPIFA1, PRF1, HARS1, PLAU, NFE2L2, IL3, PPBP, HLA-DRB1, HLA-A, HLA-DPB1, NCAM1, TTR, LTA4H, CCR1, OR4F29, NDUFS4, SERPINB1,
TRPA1, C3AR1, GC, HHIP, PTGER4, LBP, ACE2, PDGFB, CDIPT, TNFSF4, HSPA4, CSN1S1, S100A8, LOX, TLR6, BGLAP, AHR, ACTG1, CCL8, ACTB, A1BG, PDE5A, CHRNA3, NLRP3, ADO,
CSAD, GAA, OR10T2, YBX2, SIGLEC8, ARG1, MBTPS1, MUC2, MEFV, SOCS3, IDO1, RDH11, TIMD4, IRAK3, MPIG6B, DCN, FLNA, VCAN, SERPINE2, GZMB, CHIT1, ITK, RELA, S100A9, DEFB1,
WAPL, BDNF, TLR1, SPP1, HDAC9, CHRM3, CXCL12, C3, CR1, LAG3, PPP1R12A, TLR10, CPN1, SRC, HSPD1, ITGB2, PIGR, IL17RB, ALOX5AP, IL5RA, VWF, FOS, HNMT, BPI, CD63,
CSF3, IARS1, REN, CCR7, PPIG, GAPDH, TXN, CD1D, GYPA, CTSS, ENO2, TGFB2, KLKB1, ADH5, CCL1, TP53, DNTT, PARP1, ACP3, TSC1, ANGPT1, PCNA, DEFB4A, BTNL2, CLC,
MMP14, CTSC, ADM, CDKN2A, LCK, SPINK5, KAT8, CREB1, GGT1, OCLN, COL1A2, GSR, IL7R, F8, EGR1, IGHE, CSF2RA, DHFR, TFPI, BTK, OR10K2, CPA3, CFP, MINDY3, FGF10,
CD1C, GCLC, SELPLG, BGN, IGHMBP2, RAC3, TERT, HBA1, HPGDS, RIGI, HLA-B, LAP3, B2M, GSTCD, RAC1, PSMC6, ANGPT2, COX5A, NOD2, PTGES, IL32, ZPBP2, TNNT2, AREG, MB,
ALK, NAA50, HLA-G, ACHE, CYP1A1, AQP1, TPM1, IKBKB, TJP1, CALM3, CALM2, CILK1, ITGAE, LBR, PDE4B, ELN, ADRA1D, HPS4, CALM1, LGALS3, BAX, LRBA, ARRB2, TFRC, ERAS,
AARS1, HAND1, GPANK1, STAT4, AAAS, FOXA2, NPW, NDUFS7, NOTCH1, MBL2, SEBOX, NAAA, NFAT5, FGF1, ESAM, CXCL6, CCR6, HSH2D, GLCCI1, NOS1, DERL1, TLR8, CHRNA5, NCF4, CX3CL1,
LRSAM1, RETN, FXYD1, ALOX15, PF4, MUC7, FOXJ1, NPR1, PLA2G4A, MARCKS, ANXA1, SCNN1A, B3GAT1, GSDMA, RAG1, HDC, CPA4, TNFRSF18, WDFY2, GUCY2C, SCNN1B, TRPV4, CD209, BBS2, IL1R1,
ITGA2, ANK1, IRF3, FLT1, TBXAS1, LGALS9, HIF1A, MAPK3, NPPB, CYP3A4, THSD4, HSPG2, HLA-DRB4, EPHA4, CX3CR1, HBEGF, TGFB3, HPS3, MMP3, PER3, VDR, OR10R2, LCN2, PDE7A, CASP8,
LYN, SST, CYP1A2, SMOX, F7, IRF1, FPR2, PPP1R14A, CRH, CD83, SCARB2, TCHH, NOX4, NPY, IREB2, RPS6KA5, PTH, SEPTIN3, THY1, AGFG2, TRPM8, PEF1, PPL, ZNF12, IL17RC,
HMGCR, ACTA1, SOCS5, TRIM37, CHRM2, ETV3, LPO, TFF2, ADORA2B, IL13RA1, CS, CAV2, CCL4L1, SIGLEC14, CXCR4, KSR1, TNNI3, ITGB6, KRT19, SLC6A11, PPP6R2, CTSB, CDAN1, CDH5, DPT,
TRH, NPEPPS, HLA-DRB5, F9, HFE, CD38, JAK2, DCXR, VEGFD, GHRL, NFKBIB, HTR4, DPP4, TNFSF13B, DENND1B, POLB, NTF3, TOB1, PIK3CG, ARRB1, MRPL49, SIRT1, RNASEH2A, CREM, TGFBR1,
TNFRSF14, IFNL1, CCL4L2, PPT1, TGFBR2, NHS, GLB1, HLA-DMA, IFNGR1, FPR1, IFNB1, FBN1, WASHC2C, GZMA, PCDH1, PIDD1, MMP25, FBXO8, RORA, EBI3, C4A, FCGR2A, ADORA3, CD36, CDIP1,
IL31, KLK1, KEAP1, NLRC4, COPB1, S100A12, CADM1, CCL21, CD5, CCL19, HSP90AA1, MARCO, PAOX, CD59, KLK15, CISH, CSF2RB, YME1L1, ICAM3, RAG2, PGRMC1, ACO2, MX1, TES, NTS,
FBXW2, CLDN7, PTGIR, KRTAP1-1, KRTAP1-3, HLA-DQB3, SRF, MASP2, IL17F, GSN, RHEB, SCARB1, CCND1, IL12B, LOXL1, CD163, TMEM154, PRDX1, PPP6R3, FBXO32, GPR162, INTS12, GCG, CD33, CHRNA4,
AKR7A3, DHRS2, SH2D1A, KL, CD27, SPDEF, NR1I2, GYPC, CRHR1, AZU1, GGT2P, SMAD4, SLC35E2B, CTRL, ORM1, SERPINF2, FBLL1, CD9, ADSL, NCR3, NR4A1, OAF, EIF2AK3, ACOT13, ORAI1,
COL3A1, GPR35, SAA1, SLC25A16, ADORA2A, EED, G6PD, SLC7A7, PLA2G7, RORC, THEM4, HLA-DQA1, MMP13, SPHK1, IRAK4, PPARA, MGP, LTBP4, VIM, PDCD1LG2, APOA1, IMPACT, FUT4, HRAS, CLCN3,
ANG, CLDN1, ICOSLG, ESR1, RARS1, LGR5, IRAK2, KMT2A, SP3, SEC14L3, MSLN, DPEP1, PRSS21, ITLN2, PDZK1IP1, C5, CLCA2, IRF7, F5, HPS5, REXO1L1P, CYP2E1, ENO1, AOAH, KRT75,
AP3B1, SH3BP5, SNRPD1, CD6, GPR68, IGFBP3, FBXL20, FOXF1, JAK1, CLCA4, GOSR2, MSTN, FOSL1, PLA2G2D, NADK, KITLG, LTB4R2, POLK, PKDCC, TSC22D3, TNFSF10, INTS11, KCNN4, ADAM17, OR10K1,
STIM1, AMY2A, SPRR2B, NDUFS2, ADORA1, MAP2K3, KCNMA1, CARTPT, IGLV2-14, DLL1, KRT18, HAND2, DNAI1, SPEG, PDZD4, CCL15, CYGB, ADRB1, PPARGC1B, SLC26A4, FNIP2, SLC25A18, FKBP4, CYP2D6, TOP1,
OAT, DNAH11, P2RY2, HES5, TIMP3, SETDB2, CEACAM8, SERPINB3, WNT7B, CKLF, FYN, SMTNL1, GLS2, TRIM21, MUC4, PRSS30P, FXYD5, PTGER2, TOP3A, PDE4C, CD48, CCDC38, POSTN, DNAI2, LIG3,
FNIP1, GSTO2, MAP1LC3B, DBH, HLA-DQB1, MICA, MRPL4, GGACT, WRAP73, IL2RB, DUOX2, INPP5D, TACR3, FKBP5, RPS6KB1, S1PR1, IL22, CYBB, CYP2D7, HHAT, AOPEP, KAT5, BDKRB2, MAD2L2, MX2,
RAC2, BET1, IL19, LDHC, POMP, CLDN5, SIGIRR, SLC10A1, DUOX1, CD248, LST1, CBS, COL6A5, HBB, CHRM1, CD55, EDNRB, STAG2, AADACL3, F12, CA4, SLC5A7, TARS1, LPCAT1, JAK3,
HBE1, TOLLIP, REL, TARS2, IRF4, LRRC32, IL12RB1, ATAD3A, ADAT3, SUCLG2, GNLY, NOX1, AGR3, IL23A, NTF4, MGST1, TIRAP, BANF1, MMD, MED27, ELP1, ANO1, ENPP2, ARG2, COPA,
SERPINB2, GARS1, IPO13, IL15, H3-3B, H3-3A, SCP2, XCL1, CDSN, CREBBP, MYLK3, PTGER3, AICDA, S100A7, MTHFR, SCNN1G, LTB, RLN1, STYK1, PDGFRA, CFB, PDLIM7, S1PR3, PC, ZHX2,
PROS1, MYRF, AIRE, SEMA7A, OSM, DNAH5, CD7, PTEN, FST, CTSL, H3-7, A2M, PTPRC, P2RX7, SNRNP70, SLC25A46, USF2, CLDN4, IL9R, ANKRD42, CTH, COL1A1, LATS2, BMPR2, IFIH1,
APPL1, FUT2, KLHL27, AIM2, TPSAB1, IL6R, LEPR, OXR1, FICD, F2R, SMPD1, MAEA, ABCC1, TNFRSF25, NGFR, SIK1, PTCH1, PLCH2, CCL25, CXCL13, SCRT1, IFI30, PNMT, LPAR2, WNT10A,
SLC11A1, CPB1, IL22RA1, TAS2R38, CAPS, DOCK8, HPS6, SERPING1, OR2AG1, TINF2, LAT, DEFA1B, TP63, DEFA1, DKC1, ANPEP, HADHA, CCL27, EDA, SRI, LAMP1, EGLN2, DUOXA1, DCT, CMKLR1,
MIR21, IFNL2, ANKRD49, ZNF71, EPCAM, IGHG2, RAPGEF3, MMP10, TPSD1, YY1, ZBTB32, TNFSF8, C11orf40, HBD, AGT, OAZ1, CHRNB4, UROD, MAP2K1, GSTM2, HYAL2, NAMPT, LCN1, KLRB1, GNB1,
CLEC7A, PHF20, ACKR1, PIK3CD, PIM2, BCL2L1, GCLM, PEPD, CPB2, PLAUR, SOCS1, ABO, DMBT1, PDPN, ELP2, FBL, TAGLN, RIPK2, ARPP21, SFTA3, RERE, KDR, FCN2, FBLN5, EHF,
OXER1, KLK3, OSTC, B4GALT5, TAF8, LGALS14, SERPINA4, KIDINS220, ZNF83, IFITM3, PTPN11, CYP2B6, IFNA2, BLOC1S6, RAD50, CST3, HSPA1A, CCN4, AFP, AGR2, ELMOD2, COL26A1, PIGA, KCNK2, DEFB113,
TYK2, IL36G, IK, RLN3, NPTXR, CLDN18, GNRH1, DSG3, ITGB8, PCYT1B, BSG, LTBP1, FGD1, CASP9, H4C3, H4C2, H4C1, H4C6, H4C5, H4C4, H4C12, H4C11, H4C9, H4C8, H4C15,
XBP1, CYBA, CDKN1A, TNFRSF4, IRAK1, MID2, H4C14, S1PR2, DYNLRB1, TNS1, ETFA, H4C13, IGLV2-8, H4C16, MARS1, SLC25A20, BATF2, NEDD4L, CCR4, MET, TMEM51, C1orf167, IL11, DCLK3, ZNF17,
VEGFC, FTSJ1, PRKD1, SRMS, APOE, CHRFAM7A, DAXX, SCGB1D4, TFF3, OR6B2, LDHA, AGTR1, TG, MCAM, FABP9, ATF6, CHPT1, PTHLH, HRH3, CD22, ARR3, DDR1, TADA1, SERPINB6, EZR,
GSTM3, PIM3, MYOD1, ARHGAP35, LEAP2, ACKR5, PFKM, CD52, DAND5, HDAC1, LGALS1, FCGR2B, DDC, S100A4, ERBB2, PIK3CB, EEIG1, MCM8, LDHB, P4HTM, GAN, CATSPER1, MGST3, ICAM2, SARS1,
CYLD, NCF1, TMEM45A, TRPC7, LUM, ARHGEF16, GAST, HSPA1L, SERPINB4, EDC3, TUBE1, ADIPOR1, MGST2, GFRA4, LGALS7, THBS1, TAS2R14, SNAI1, CD226, DMD, TRAF6, IFNAR2, LEFTY1, HLA-DQA2, ZFPM1,
IRF6, FAM111B, CPM, IRF5, SPI1, HAMP, NCBP1, NDUFS3, PHF14, CST4, NARS1, OR10Z1, ZSCAN16, SMIM7, HES4, CALCR, RAB3C, CTSK, IVL, TLE4, ECI1, GPX2, FOXA3, NFKB1, CYP2A6,
PRDX5, ACOT7, DEFB104B, ST20, LSR, CORT, STING1, TPSG1, SHH, PTGER1, LIPF, MLN, CD200, CHGA, GCSH, RGS5, ARL6IP5, TIMP4, IFNGR2, EPHX2, SERPINA2, HADHB, IGLV3-9, CXCR6, FOXP2,
NT5DC1, RASGRP4, KRT8, BMP4, XKR3, EBF1, BTLA, BLMH, IGFBP2, LY75, CASR, TEK, TBP, LRP5, ALOX12, NFATC2, MAPK9, LDLR, PLPP6, NDUFB9, PNP, ATP6AP1, MUCL1, PTPA, HPX,
MLANA, PGR, SART1, SLC17A5, P2RY6, PTP4A1, CALD1, ANXA2, PKM, CD46, CDC42EP5, CYP2R1, RAB27A, IL7, CLCN6, CLPP, HMOX2, IGLV5-48, GLRA1, LRPAP1, SIX2, LDHAL6A, FBXO17, LAX1, SLC7A6,
NOP10, OPRM1, EEA1, FGR, COL18A1, DNM1, DSG1, CSN3, TRPC1, HAS1, RAB3D, SPATA9, SLIT1, ARHGEF38, ADAM10, ORMDL2, CFAP74, POLDIP3, TMEM38A, HSD11B2, CDKN1C, ATM, MECP2, CENPS, DUSP1,
MAP3K5, CD8B, BATF, CERK, SMAD6, THEM5, HAS2, SPRY1, AMD1, FARSB, SMPD2, MUCL3, CDHR3, UBQLN4, CACNG6, SDAD1, FAM181A, ANKEF1, SMAP2, VIPR1, SLC75A1, AQP3, FGF9, TMEM11, BCL2,
FCGR1A, SRR, MINK1, NT5E, RPS6, KLRK1, TPI1, CELA3B, ADIPOR2, FCF1, KLK8, HGS, PYCR1, PTPRD, CFL1, ADAMTSL2, SERPINA6, ITLN1, SRY, PDGFRB, CXCL3, SELENON, NHP2, GPX3, PARP14,
SCYL1, SULT2A1, EVPL, CTSD, ITGB3, SPSB1, B3GAT3, UNG, CCL16, PDGFA, PHB2, RGMA, AQP4, AVPR2, NDST1, MYH11, GATA2, SPG7, PLCB1, ITGA2B, ODAD4, CYFIP2, BPIFB1, RAP1GAP2, GLRA4,
CCDC69, SKIDA1, SLC22A15, ZSCAN31, FAM120A, PNOC, WIPF2, DSP, XYLT1, LYVE1, NVL, CDC42EP2, TPH1, PROM1, ADGRA1, RAB38, SPTA1, POLI, AURKAIP1, ESPN, COPG1, PIN1, BDKRB1, CWC15, MNT,
PHGDH, SLC26A9, ADSS2, CPVL, CA10, ITGB7, RPL32, ACR, PPP1R12B, PRL, PPT2, ADAM19, KRAS, FPR3, CANX, CRYZ, NEB, S100B, FFAR2, HSP90AB1, RPIA, TJP2, MAP3K7, KCNAB2, PON1,
PROCR, PSMD3, SSH1, VCL, GLS, CORO1A, HADH, TGM2, GGTLC2, TKTL2, KEL, ASPSCR1, WARS1, PDE4DIP, INPP4A, ADCY9, NAT2, SEMA4A, PDSS1, MIR187, DSCR4, CD207, FCGR1BP, CA2, FOXD3,
ACRV1, SLC6A20, DDIT3, ZFP30, TAS2R4, BMP7, AMY1C, IDS, AMY1A, AMY1B, SMPD3, SP6, RUNX3, NRP1, HCK, TAS2R13, CALR, FBN2, ZFYVE9, PTER, NOVA2, ACSL3, LRRC38, ABCB1, DCBLD2,
NFYC, LIPE, ECE1, AGAP3, RACK1, LORICRIN, RER1, NMUR1, APP, CD3D, ASRGL1, ADAM12, UBA52, C1QBP, GLE1, ITIH4, PRIMA1, FIP1L1, GGT5, IQGAP3, MAPK1, FBXO3, BIRC5, IKZF3, C1S,
UTS2, DNPEP, GPR135, CLEC4M, ORMDL1, MAF, TRIM24, NDUFA5, FAIM2, ATP2A1, CTSE, RFXANK, AKR1B1, BCO1, HDAC4, GH2, MIR146A, VASP, PSMA2, MGME1, NMS, OR52J3, DEFB103B, PRR5L, ARMCX5,
SHF, PANX1, PTPN12, PROC, PHF1, NMUR2, TRPM2, LIPT1, UBE3C, CCL14, EMSY, RNPEP, IGLL5, PTPN3, STAT2, TMEFF2, ALDH2, PLEKHG5, ZRANB2, TUBA1B, PRAMEF10, BRD2, GAS6, SPHK2, MEGF6,
CACNA1G, HMGA2, EPRS1, OPRK1, FBXL2, MMP23B, TRAC, PRKN, NCF1C, PRDX6, TADA3, PID1, MIR223, TPM3, PSMD2, PGM1, ADAMTS12, TTC34, RHOA, RAB4B, HABP2, GP2, AMBP
